Organism: Homo sapiens
Source: Enrichr library GTEx Tissues V8 2023
Set type: genes expressed above or below average in a tissue or tissue sample
Resource: https://gtexportal.org/home/

Up-regulated or higher (100):
- AKR7A3 (aldo-keto reductase family 7 member A3)
- AMY1A (amylase alpha 1A)
- AMY1B (amylase alpha 1B)
- AMY2A (amylase alpha 2A)
- AMY2B (amylase alpha 2B)
- ANXA4 (annexin A4)
- AQP12A (aquaporin 12A)
- AQP12B (aquaporin 12B)
- AQP8 (aquaporin 8)
- ARL5C (ARF like GTPase 5C)
- BHLHA15 (basic helix-loop-helix family member a15)
- CATSPERB (catsper channel auxiliary subunit beta)
- CEACAM16 (CEA cell adhesion molecule 16, tectorial membrane component)
- CEL (carboxyl ester lipase)
- CELA2A (chymotrypsin like elastase 2A)
- CELA3A (chymotrypsin like elastase 3A)
- CELA3B (chymotrypsin like elastase 3B)
- CFTR (CF transmembrane conductance regulator)
- CLDN10 (claudin 10)
- CLDN2 (claudin 2)
- CLPS (colipase)
- CLPSL1 (colipase like 1)
- CLPSL2 (colipase like 2)
- CPA1 (carboxypeptidase A1)
- CPA2 (carboxypeptidase A2)
- CPB1 (carboxypeptidase B1)
- CTRB1 (chymotrypsinogen B1)
- CTRB2 (chymotrypsinogen B2)
- CTRC (chymotrypsin C)
- CTRL (chymotrypsin like)
- CUZD1 (CUB and zona pellucida like domains 1)
- EPB41L4B (erythrocyte membrane protein band 4.1 like 4B)
- ERICH5 (glutamate rich 5)
- ERO1B (endoplasmic reticulum oxidoreductase 1 beta)
- ERP27 (endoplasmic reticulum protein 27)
- FAM3B (FAM3 metabolism regulating signaling molecule B)
- FBXW12 (F-box and WD repeat domain containing 12)
- FKBP11 (FKBP prolyl isomerase 11)
- G6PC2 (glucose-6-phosphatase catalytic subunit 2)
- GATM (glycine amidinotransferase)
- GCG (glucagon)
- GLP1R (glucagon like peptide 1 receptor)
- GNMT (glycine N-methyltransferase)
- GP2 (glycoprotein 2)
- GPHA2 (glycoprotein hormone subunit alpha 2)
- GPR150 (G protein-coupled receptor 150)
- GUCA1C (guanylate cyclase activator 1C)
- IAPP (islet amyloid polypeptide)
- IL22RA1 (interleukin 22 receptor subunit alpha 1)
- INS (insulin)
- KCNK16 (potassium two pore domain channel subfamily K member 16)
- KCTD14 (potassium channel tetramerization domain containing 14)
- KIRREL2 (kirre like nephrin family adhesion molecule 2)
- KLK1 (kallikrein 1)
- LGALS2 (galectin 2)
- LHFPL5 (LHFPL tetraspan subfamily member 5)
- MNX1 (motor neuron and pancreas homeobox 1)
- NR5A2 (nuclear receptor subfamily 5 group A member 2)
- OR10G4 (olfactory receptor family 10 subfamily G member 4)
- OR10G7 (olfactory receptor family 10 subfamily G member 7)
- P4HB (prolyl 4-hydroxylase subunit beta)
- PDIA2 (protein disulfide isomerase family A member 2)
- PDX1 (pancreatic and duodenal homeobox 1)
- PGGHG (protein-glucosylgalactosylhydroxylysine glucosidase)
- PLA2G1B (phospholipase A2 group IB)
- PLPP5 (phospholipid phosphatase 5)
- PNLIP (pancreatic lipase)
- PNLIPRP1 (pancreatic lipase related protein 1)
- PNLIPRP2 (pancreatic lipase related protein 2 (gene/pseudogene))
- PRDX4 (peroxiredoxin 4)
- PRSS1 (serine protease 1)
- PRSS2 (serine protease 2)
- PRSS3 (serine protease 3)
- PTF1A (pancreas associated transcription factor 1a)
- RBPJL (recombination signal binding protein for immunoglobulin kappa J region like)
- REG1A (regenerating family member 1 alpha)
- REG1B (regenerating family member 1 beta)
- REG3G (regenerating family member 3 gamma)
- RNF186 (ring finger protein 186)
- RRBP1 (ribosome binding protein 1)
- SCTR (secretin receptor)
- SEL1L (SEL1L adaptor subunit of SYVN1 ubiquitin ligase)
- SERPINI2 (serpin family I member 2)
- SLC16A12 (solute carrier family 16 member 12)
- SLC30A2 (solute carrier family 30 member 2)
- SLC30A8 (solute carrier family 30 member 8)
- SLC38A5 (solute carrier family 38 member 5)
- SLC39A5 (solute carrier family 39 member 5)
- SLC43A1 (solute carrier family 43 member 1)
- SLC4A4 (solute carrier family 4 member 4)
- SPINK1 (serine peptidase inhibitor Kazal type 1)
- SYCN (syncollin)
- TC2N (tandem C2 domains, nuclear)
- TECPR1 (tectonin beta-propeller repeat containing 1)
- TMED6 (transmembrane p24 trafficking protein 6)
- TMEM52 (transmembrane protein 52)
- TPST2 (tyrosylprotein sulfotransferase 2)
- XBP1 (X-box binding protein 1)
- ZNF710 (zinc finger protein 710)
- ZNF98 (zinc finger protein 98)

Gene list: Pancreas Female 30-39
